1,1-Bis(4-hydroxyphenyl)-2-phenylbut-1-ene
Homo sapiens, DSigDB

Evidence: ChEMBL activity

Targets (1):
- ESR1 (estrogen receptor 1)
